Acromicric dysplasia
Homo sapiens, Enrichr library Rare Diseases AutoRIF Gene Lists

Set type: genes associated with a disease
Resource: https://amp.pharm.mssm.edu/geneshot/

Genes (18):
- SMAD6 (SMAD family member 6)
- SMAD1 (SMAD family member 1)
- FGFR3 (fibroblast growth factor receptor 3)
- LTBP2 (latent transforming growth factor beta binding protein 2)
- ADAMTS1 (ADAM metallopeptidase with thrombospondin type 1 motif 1)
- TGFB1 (transforming growth factor beta 1)
- SMAD2 (SMAD family member 2)
- ADAMTSL2 (ADAMTS like 2)
- SMAD4 (SMAD family member 4)
- FBN2 (fibrillin 2)
- SDC2 (syndecan 2)
- LTBP3 (latent transforming growth factor beta binding protein 3)
- ADAMTS10 (ADAM metallopeptidase with thrombospondin type 1 motif 10)
- ADAMTSL4 (ADAMTS like 4)
- LTBP1 (latent transforming growth factor beta binding protein 1)
- FBN1 (fibrillin 1)
- GDF6 (growth differentiation factor 6)
- ADAMTS17 (ADAM metallopeptidase with thrombospondin type 1 motif 17)
